# Choice Behavior

Organism: Homo sapiens
Source: Enrichr library PhenGenI Association 2021
Set type: genes mapped to variants associated with a trait
Resource: https://www.ncbi.nlm.nih.gov/gap/phegeni

Genes (43):
- C1orf94 (chromosome 1 open reading frame 94)
- C11orf96 (chromosome 11 open reading frame 96)
- PPIL2 (peptidylprolyl isomerase like 2)
- SNX29 (sorting nexin 29)
- OLIG3 (oligodendrocyte transcription factor 3)
- MAML2 (mastermind like transcriptional coactivator 2)
- LOC401478 (uncharacterized LOC401478)
- MAPRE1P1 (MAPRE1 pseudogene 1)
- GLT6D1 (glycosyltransferase 6 domain containing 1)
- MTND5P17 (MT-ND5 pseudogene 17)
- COG3 (component of oligomeric golgi complex 3)
- PCAT5 (prostate cancer associated transcript 5)
- TAS2R1 (taste 2 receptor member 1)
- IRX1 (iroquois homeobox 1)
- FAM163B (family with sequence similarity 163 member B)
- RPSAP1 (ribosomal protein SA pseudogene 1)
- IFNGR1 (interferon gamma receptor 1)
- LINC01020 (long independently transcribed non-coding RNA 1020)
- MMP8 (matrix metallopeptidase 8)
- BEND4 (BEN domain containing 4)
- MIR552 (microRNA 552)
- SHISA3 (shisa family member 3)
- MUCL1 (mucin like 1)
- CLHC1 (clathrin heavy chain linker domain containing 1)
- LOC101929151
- SNORD123 (small nucleolar RNA, C/D box 123)
- TERF1P3 (TERF1 pseudogene 3)
- SERF1AP1 (small EDRK-rich factor 1A pseudogene 1)
- LOC102723809
- MMP10 (matrix metallopeptidase 10)
- TESPA1 (thymocyte expressed, positive selection associated 1)
- RMI2 (RecQ mediated genome instability 2)
- ZBTB1 (zinc finger and BTB domain containing 1)
- NFATC2 (nuclear factor of activated T cells 2)
- ACCSL (1-aminocyclopropane-1-carboxylate synthase homolog (inactive) like)
- LITAF (lipopolysaccharide induced TNF factor)
- C6orf118 (chromosome 6 open reading frame 118)
- ST6GAL1 (ST6 beta-galactoside alpha-2,6-sialyltransferase 1)
- TRQ-CTG1-3 (tRNA-Gln (anticodon CTG) 1-3)
- QKI (QKI, KH domain containing RNA binding)
- MIR548A1 (microRNA 548a-1)
- LOC101929079
- RTN4 (reticulon 4)
